microRNA set: Congenital Heart Diseases
Species: Homo sapiens
Database: miEAA, HMDD precursor

microRNAs (14):
hsa-mir-10a, hsa-mir-10b, hsa-mir-143, hsa-mir-155, hsa-mir-181a-2, hsa-mir-196a-2, hsa-mir-21, hsa-mir-27a, hsa-mir-27b, hsa-mir-302f, hsa-mir-34a, hsa-mir-486-1, hsa-mir-499a, hsa-mir-509-1
